Absent specific antibody response
Homo sapiens, Human Phenotype Ontology gene annotations

Inability of the immune system to produce targeted, protective antibodies (immunoglobulins) against specific pathogens or vaccines in the setting of normal or near-normal serum levels of total IgG, IgA, and IgM and normal absolute counts of B cells and T cells.

Identifier: HP:0005424
Parent terms: is a Impaired specific antibody response

Genes with this phenotype in their diseases (2):
- CTNNBL1 (catenin beta like 1): immunodeficiency 99 with hypogammaglobulinemia and autoimmune cytopenias (OMIM:619846, 1/1)
- ADA (adenosine deaminase): severe combined immunodeficiency, autosomal recessive, T cell-negative, B cell-negative, NK cell-negative, due to adenosine deaminase deficiency (OMIM:102700)
